Organism: Rattus norvegicus
Source: Alliance of Genome Resources disease annotations
Evidence codes: IEA electronic annotation

Associated genes (1):
- Tgfbr1 (transforming growth factor, beta receptor 1): implicated via orthology, IEA based on TGFBR1 (Hsa)

Disease: Ferguson-Smith tumor
Identifier: DOID:5585
Synonyms: epithelioma, self-healing squamous, 1; ESS1; familial keratoacanthoma; Ferguson-Smith type epithelioma; MSSE; multiple self-healing epithelioma of Ferguson-Smith
Parent terms: is a keratoacanthoma
